Disease: Abnormality iris morphology
Species: Homo sapiens
Database: DisGeNET, all sources
UMLS: C4025845
Class: Anatomical Abnormality

Score 0.3 or more (1):
- PRR12 (proline rich 12)

Score 0.1 to 0.3 (25):
ACTA2, CYP1B1, ELN, FBN1, FOXE3, GJA1, LOX, SMAD3, MAT2A, MYH11, MYLK, MYOC, PRKG1, TGFB2, TGFB3, TGFBR1, TGFBR2, MFAP5, POMT1, TBR1, GMPPB, POMT2, POMGNT1, FKRP, POMK

Score below 0.1, mostly text-mined (1):
- PAX6 (paired box 6)
